# PMC4770084-ncomms10767-s5.xls-D - Down At T2 Stable Disease-Gene

Organism: Homo sapiens
Source: Enrichr library Rummagene signatures
Set type: gene sets mined from supplementary tables of open-access papers
Resource: https://rummagene.com/

Labelled down (52):
- ATF3 (activating transcription factor 3)
- BAG4 (BAG cochaperone 4)
- BCL10 (BCL10 immune signaling adaptor)
- CCL18 (C-C motif chemokine ligand 18)
- CCL3 (C-C motif chemokine ligand 3)
- CCL3L1 (C-C motif chemokine ligand 3 like 1)
- CCL3L3 (C-C motif chemokine ligand 3 like 3)
- CCL4 (C-C motif chemokine ligand 4)
- CCL4L1 (C-C motif chemokine ligand 4 like 1)
- CCL4L2 (C-C motif chemokine ligand 4 like 2)
- CCRL2 (C-C motif chemokine receptor like 2)
- CHMP1B (charged multivesicular body protein 1B)
- CXCL1 (C-X-C motif chemokine ligand 1)
- CXCL2 (C-X-C motif chemokine ligand 2)
- CXCL3 (C-X-C motif chemokine ligand 3)
- DNAJB1 (DnaJ heat shock protein family (Hsp40) member B1)
- DUSP1 (dual specificity phosphatase 1)
- EREG (epiregulin)
- FOS (Fos proto-oncogene, AP-1 transcription factor subunit)
- G0S2 (G0/G1 switch 2)
- GDF15 (growth differentiation factor 15)
- GPR183 (G protein-coupled receptor 183)
- GPR84 (G protein-coupled receptor 84)
- HCAR2 (hydroxycarboxylic acid receptor 2)
- HCAR3 (hydroxycarboxylic acid receptor 3)
- HES1 (hes family bHLH transcription factor 1)
- HSPA1B (heat shock protein family A (Hsp70) member 1B)
- IER3 (immediate early response 3)
- IL1B (interleukin 1 beta)
- JUN (Jun proto-oncogene, AP-1 transcription factor subunit)
- MAFB (MAF bZIP transcription factor B)
- MED26 (mediator complex subunit 26)
- MID1IP1 (MID1 interacting protein 1)
- NFKBIA (NFKB inhibitor alpha)
- NIPAL4 (NIPA like domain containing 4)
- OSM (oncostatin M)
- PHLDA2 (pleckstrin homology like domain family A member 2)
- PLAUR (plasminogen activator, urokinase receptor)
- PLCL1 (phospholipase C like 1 (inactive))
- PLIN2 (perilipin 2)
- PPP1R15A (protein phosphatase 1 regulatory subunit 15A)
- PTX3 (pentraxin 3)
- RGS1 (regulator of G protein signaling 1)
- RGS2 (regulator of G protein signaling 2)
- SERTAD1 (SERTA domain containing 1)
- SGK1 (serum/glucocorticoid regulated kinase 1)
- SIAH1 (siah E3 ubiquitin protein ligase 1)
- SOCS3 (suppressor of cytokine signaling 3)
- TNF (tumor necrosis factor)
- TRIB1 (tribbles pseudokinase 1)
- ZFP36 (ZFP36 zinc finger CCCH-type)
- ZNF830 (zinc finger protein 830)

Study: PMC4770084
